# superficial stratum of p1B

Organism: Mus musculus
Source: Enrichr library Allen Brain Atlas
Set type: genes expressed above or below the brain average in a brain structure
Resource: http://www.brain-map.org/

Up-regulated or higher (301):
Abca1, Abo, Acmsd, Acyp1, Adamtsl1, Adcy7, Ahnak, Akr1b10, Aldh1a1, Aldh1l2, Alppl2, Amhr2, Angptl7, Ankrd34b, Anxa1, Arg1, Arl14, Arrdc5, Arsk, Art4, Asb11, Asf1a, Aspn, Awat2, Baiap2l1,
Bnip2, Btn2a2, C14ORF39, C19ORF38, C5ORF28, C6ORF211, Cabyr, Camsap1, Cav1, Ccdc182, Ccl19, Ccn1, Ccna1, Ccnb1, Ccnd3, Cd200r1, Cd209b, Cd74, Cdc42ep5, Cdca7, Cfh, Cftr, Chrdl1, Chrm5, Chrna1,
Chrna5, Chrnb3, Cldn19, Clic6, Cln3, Clvs2, Col1a1, Colec12, Cp, Cpxm2, Crip1, Cripto, Cryba1, CSHL1, Ctps1, Cwc15, Cxcl12, Cxcl13, Cyp39a1, Dctd, Ddc, Ddo, Dennd1b, Dhrs7c, Dppa4,
Dppa5a, Drd2, Dusp19, Eaf2, Efcab5, Efemp1, Emp3, En1, Eno4, Enox2, F13b, F2, F2r, Fam184a, Fbln1, Fbn1, Fbxl4, Fcgrt, Fcrl5, Fgd6, Fgf21, Fgf3, Fgl2, Fign, Foxa1,
Ftcd, G3bp1, Gabrp, Galnt5, Gbp6, Gch1, Gfap, Gjd3, Gmds, Gnat2, Gnb1l, Gp6, Gpr65, Grn, Gucy2c, Gys2, Haus6, Hesx1, Hgd, Hhat, Hmgcs2, Hoxc10, Hsf5, Htr6, Iapp,
Icam1, Icam2, Icam4, Icos, Ifrd2, Igf2, Il13ra1, Il13ra2, Il1f10, Il1rl1, Il21, Ino80c, Ints9, Isl2, Itga2, Itih2, Itln1, Kcnd3, KIAA1751, Kif16b, Klhl1, Krt25, Lair1, Lamb2, Lap3,
Las1l, Lat, Lbh, Lck, Ldoc1, Lix1, Lmo2, LOC100129520, LOC81691, Lpo, Lrrc3b, Lrrc69, Lsm12, Lsm2, Lum, Lyzl4, Mageb16, Mageh1, Magt1, Marchf1, Matn1, Mboat1, Mfng, Mgp, Mrgprf,
Pip, Mthfd2, Mtmr10, Mustn1, Myf5, Myl9, Mylk, Myoc, Nadsyn1, Nek5, Nhlh1, Nkain3, Nkain4, Notch3, Nphp1, Ntn1, Ntsr1, Nudcd2, Nup37, Nup42, Nupr1, Opn1mw, Or52i2, Or5a1, P2rx3,
P2ry10, Pabpc4, Pabpc4l, Pafah2, Pah, Palld, Pard6a, Pax3, Pax5, Pbx3, Peli2, Ggt1, Phospho2, Pign, Pik3c2a, Pla1a, Pla2g10, Plek2, Plekhf1, Pnpla2, Pold2, Prdm9, Prmt7, Pts, Rad9b,
Rasip1, Rccd1, Retsat, Rgr, Rhebl1, Rhod, Rnase13, Rnase4, SAA2-SAA4, Sdc2, Sema4d, Serping1, Sh2d1a, Shroom1, Slain2, Slc10a1, Slc10a4, Slc13a3, Slc17a8, Slc18a2, Slc22a12, Slc24a1, Slc25a24, Slc27a3, Slc6a12,
Slc6a20b, Slc6a3, SLCO1B3, Smoc1, Spag1, Spata19, Spats2l, Spem1, Stab1, Styxl1, Syde1, Sytl4, Taar5, Tacr3, Tap2, Tesmin, Tespa1, Tgfbr1, Tifa, Timp1, Tlr7, Tmem132c, Tmem17, Tmem219, Tmprss3,
Tnfrsf17, Trim68, Trp53i13, Ugt1a1, Ugt2a3, UGT2B28, Unc13c, Ung, Upk3a, Upk3b, Vash2, Vav1, Vim, Vmo1, Vtn, Vwa1, Vwce, Vwde, Vwf, Wdpcp, Wnt3a, Zfp263, Zfp42, Zfyve19, ZNF420,
Zswim5

Down-regulated or lower (300):
Zfp771, Esyt2, Foxn4, Abhd14a, Kcnj3, Mtmr3, C2ORF72, Tubgcp6, Mphosph10, Zc3h11a, Plbd2, Eif2ak1, Atl2, Ankrd52, Mnt, Msh6, Kctd20, Nup153, Helz, Grm7, Usp7, Syn2, Bhlhe40, Atp1a1, Camkk2,
Prdm10, Rxrg, Midn, ZNF3, Chst8, Ntf5, Hrh1, Rab11fip4, Marchf7, Rnf19b, Atp2b1, Coro2b, Ecscr, Dusp9, Setd2, Ep300, Sowahb, Tanc2, Tk2, LOC102288414, Trio, Dync2i1, Ntaq1, Anks4b, Zfp804a,
Camkk1, Nmnat2, Clcn1, Cntn3, Tomm34, Plpbp, Slco1c1, Drc10, Tm2d2, Pkd1, Polr2a, Fstl4, Exoc8, Dpy19l1, Anxa6, Amt, Utp18, Upf3a, Cdca8, Aard, Map3k5, Ltbr, Zfp365, Igf2r, Nptx2,
Col27a1, Ccdc92, Dlg5, Ube2c, Caskin1, Armc1, Ctnna2, Psme3ip1, Glg1, Gnai3, Ankrd35, Sh3rf1, Cyb5r4, Add2, Stim2, Flna, Cdk12, Ddx6, Katnal2, Psmd8, Pcm1, Susd2, Cdk6, Rgs4, Tapt1,
Mga, Carmil2, Ppp1r9a, Tmod1, Dyrk1b, Kcnab1, Wdr82, Ophn1, Apbb1, Wnk2, Mtus2, Pgam1, Hspb7, Gabrb3, Clk2, Ppp1r2, Rock1, Synj2bp, Ctdp1, Ahcyl1, Mgat4b, C1ORF21, Gas2l1, Eif2s2, Amigo1,
Stx7, Rtf1, Tada3, Atp5pb, Slc25a14, Ccdc97, Urm1, Shank2, Chmp3, C7ORF25, Dgcr8, Arf4, Smchd1, Gstm2, Tesk1, Dusp4, Hrh2, Htatsf1, Cdk5, Pik3cb, Acap3, Grb14, Rps6ka2, Zfp609, Myo9b,
Ddx55, Ppia, Rbfox1, Slc43a3, Khsrp, Phf3, Map6d1, Evx1, Ndrg4, Pdp1, Slc12a6, Exoc3l2, Npvf, Ythdc1, Nop58, Tpm3, Wdr33, Rims2, Mtpn, Exoc1, Cspp1, Golga7b, C19ORF68, Dnmt3a, Gpbp1l1,
Smad4, Phf5a, Nav2, Ing2, Stk11, Atp6v1c1, Rhot1, Psmc2, Lig3, Prkcq, Ppp3ca, Frmpd4, Spock1, Sh3gl1, Mars2, Crim1, Pcdh7, Plk5, Osbpl8, Snw1, C20ORF194, Laptm4b, Ca11, Gpc1, Hdgfl2,
Prpf18, Pcdha12, Ehmt1, Il1rapl1, Bsdc1, Rnf111, Odad3, Cdc26, Pak1, Ppp1r15b, Bcorl1, Ubxn6, Endou, Stra8, Msl2, Ppp3r1, Morc3, FCGR1A, Ubtf, Zfp451, Bysl, Timm13, Pex11b, Safb, Iglon5,
Phc3, Mindy1, Taf11, Pak1ip1, Pla2g5, Stom, Fam131b, Akap11, Prpf38b, Map3k2, Bcl11a, Smg1, Itpripl2, Hdlbp, Ube3c, Stxbp2, ZNF729, Faah, Nrcam, Tubgcp2, Dcaf8, Ralgapb, Ar, Dhx32, Psors1c2,
Tpd52l2, Cyrib, Flot2, Spen, Fras1, Stxbp5l, Limk1, Camk2b, Zfp385b, Taf6, Rpl15, Cdh7, Siral2, Kcnh7, Lrp8, Rbm15, Qsox2, Med10, Rev3l, Pmpca, Dip2c, Egln1, Thrb, Hivep3, Usp36,
Ube4b, Rhbdl3, Strap, Mdga2, Cnot8, Psma6, Zfp445, Trub1, Cbl, Huwe1, Clock, Psmb6, Dpp8, Reln, Eml1, C8ORF46, Tbk1, Otof, Abtb1, Mical2, Hsph1, Grip1, Stk32b, Rtl5, Ipo5
